TG(18:3(6Z,9Z,12Z)/22:1(13Z)/20:5(5Z,8Z,11Z,14Z,17Z))
Homo sapiens, Harmonizome dataset HMDB Metabolites of Enzymes

Link: http://www.hmdb.ca/metabolites/HMDB53037
Set type: metabolite
Association: protein-metabolite associations by manual literature curation
Measurement: association by literature curation

Genes (34):
MOGAT1, APOA1, LIPA, APOA4, LIPF, LPL, PLB1, CPT1B, CES1, APOA5, MOGAT2, APOE, LIPE, MOGAT3, SLC27A1, APOC3, DGAT2, CEL, PNLIPRP1, P4HB, CETP, MGLL, MTTP, PNLIP, CD36,
CPT2, LIPC, PNPLA3, LIPG, APOB, DGAT1, PNPLA4, PNLIPRP2, CPT1A
